BCL2L11 (Homo sapiens): relations recorded in curated interaction databases

BCL2L11 interacts with ADAM32 (IntAct/BioGRID) [PMID 28514442, 33961781]; AKT1 (IntAct/HPRD) [PMID 16282323]; ANKLE2 (IntAct/BioGRID) [PMID 26186194, 28514442, 33961781]; APP (BioGRID) [PMID 21832049]; AR (HPRD) [PMID 10961928]; ATF2 (BIND) [PMID 15546613]; ATN1 (HPRD) [PMID 16713569]; ATP2A3 (IntAct/BioGRID) [PMID 26186194, 28514442, 33961781]; ATP6V1G1 (BioGRID) [PMID 21988832]; ATXN1 (HPRD) [PMID 16713569]; AURKA (BioGRID) [PMID 23912711]; AURKB (BioGRID) [PMID 21988832]; BAD (IntAct) [PMID 19427863]; BAG3 (BioGRID) [PMID 23824909]; BAK1 (IntAct/DIP) [PMID 19293378, 23374347]; BAX (IntAct/DIP/BioGRID) [PMID 17289999, 17525735, 18948948, 19427863, 21199865, 23235460 and 2 more]; BCL2 (BIND/IntAct/BioGRID/HPRD) [PMID 9430630, 9731710, 14517273, 15694340, 15899854, 16301744 and 14 more]; BCL2A1 (IntAct/BioGRID/HPRD) [PMID 9731710, 16697956, 32296183]; BCL2L1 (BIND/IntAct/BioGRID/HPRD) [PMID 9430630, 9731710, 11859372, 14596824, 15694340, 15721256 and 16 more]; BCL2L10 (IntAct/BioGRID) [PMID 23235460, 32296183, 33961781]; BCL2L2 (BIND/IntAct/BioGRID/HPRD) [PMID 9430630, 9731710, 15694340, 16697956, 17289999, 21199865 and 3 more]; BCL2L2-PABPN1 (BIND/IntAct/BioGRID/HPRD) [PMID 9430630, 9731710, 15694340, 16697956, 17289999, 21199865 and 3 more]; BID (IntAct) [PMID 23374347]; BIK (IntAct) [PMID 23235460]; BTK (BioGRID) [PMID 15096481].
BCL2L11 interacts with BTRC (IntAct/BioGRID) [PMID 19150432, 22388891, 23912711, 26186194, 28514442, 33961781]; CCNB1 (BioGRID) [PMID 21924351, 22071694]; CD302 (BioGRID) [PMID 18420585]; CDK1 (BioGRID) [PMID 21924351, 22071694]; CISH (BioGRID) [PMID 18420585, 19622774]; CTNNB1 (BIND) [PMID 15735679]; CUL2 (BioGRID) [PMID 18420585, 19622774]; DTX2 (IntAct/BioGRID) [PMID 32296183]; DYNLL1 (BIND/IntAct/BioGRID/HPRD) [PMID 10198631, 11178896, 12591950, 14561217, 15193260, 15897869 and 3 more]; DYNLL2 (BioGRID) [PMID 14561217, 26186194, 33961781]; DYNLRB1 (IntAct) [PMID 10198631]; E2F1 (BIND) [PMID 11799067, 15619620]; E2F3 (BIND) [PMID 11799067]; E2F4 (BIND) [PMID 11799067, 15525513, 15782160]; EDNRA (IntAct/BioGRID) [PMID 26186194, 28514442, 33961781]; ELOB (BioGRID) [PMID 19622774]; ERN1 (BioGRID) [PMID 31368599]; ESR1 (BIND) [PMID 15345050]; FBXW11 (IntAct/BioGRID) [PMID 19150432, 25332235, 26186194, 28514442, 33961781]; FEM1C (BioGRID) [PMID 21988832]; FGL1 (BioGRID) [PMID 21988832]; FLI1 (BIND) [PMID 16007217]; FN1 (IntAct) [PMID 17446270]; FOXO1 (BioGRID) [PMID 18408765]; FOXO3 (BIND) [PMID 15688014].
BCL2L11 interacts with GADD45A (BioGRID) [PMID 15899854]; GIMAP5 (BioGRID) [PMID 16509771]; GPRC5D (BioGRID) [PMID 33961781]; GRN (IntAct) [PMID 17446270]; GTF2I (BioGRID) [PMID 15096481]; HIF1A (BIND) [PMID 15780936]; HSPA4 (BioGRID) [PMID 19622774]; JUN (BIND) [PMID 15546613]; KIF22 (IntAct/BioGRID) [PMID 26496610]; KLHL10 (IntAct/BioGRID) [PMID 28514442, 33961781]; LTBP4 (IntAct) [PMID 17446270]; MAGEA11 (IntAct/BioGRID) [PMID 25416956]; MAPK1 (BioGRID) [PMID 24269611]; MAPK10 (HPRD) [PMID 12818176]; MAPK3 (BioGRID) [PMID 21924351, 24269611]; MAPK8 (BioGRID/HPRD) [PMID 12591950]; MAPK9 (HPRD) [PMID 12818176]; MBD1 (BIND) [PMID 14633992]; MBD2 (BIND) [PMID 14633992]; MBD3 (BIND) [PMID 14633992]; MCL1 (BIND/IntAct/BioGRID/HPRD) [PMID 9731710, 10837489, 15694340, 15721256, 15989957, 16213503 and 25 more]; MECP2 (BIND) [PMID 14633992]; MEX3D (HPRD) [PMID 14769789]; MIF (IntAct) [PMID 18677096]; MKRN3 (IntAct/BioGRID) [PMID 32296183].
BCL2L11 interacts with MTA2 (IntAct/BioGRID) [PMID 28514442, 33961781]; MTHFR (IntAct/BioGRID) [PMID 26186194, 28514442, 33961781]; MYC (BIND) [PMID 12808131, 15780936]; NDRG1 (BioGRID) [PMID 19622774]; OTUD1 (BioGRID) [PMID 34826170]; P4HA3 (IntAct/BioGRID) [PMID 28514442]; P4HB (IntAct) [PMID 32814053]; PCDHB11 (IntAct/BioGRID) [PMID 28514442, 33961781]; PEX19 (IntAct/BioGRID) [PMID 32296183]; PMAIP1 (IntAct) [PMID 23374347]; POLR2A (BIND) [PMID 15899964]; PRKACA (IntAct) [PMID 21151042]; PRKAR1A (IntAct) [PMID 21151042]; PRKN (BioGRID) [PMID 32929329]; RACK1 (IntAct/BioGRID) [PMID 18420585]; RBL2 (BIND) [PMID 15525513]; RHPN2 (IntAct/BioGRID) [PMID 26186194, 28514442, 33961781]; RIOK3 (BioGRID) [PMID 21988832]; SLC18A1 (IntAct/BioGRID) [PMID 28514442, 33961781]; SLC39A12 (IntAct/BioGRID) [PMID 28514442, 33961781]; SMARCB1 (BioGRID) [PMID 15096481]; SP1 (BIND) [PMID 15780936]; TAF1 (BIND) [PMID 15899964, 15988478]; TCF21 (BIND) [PMID 15721256]; TNIP2 (BioGRID) [PMID 27609421].
BCL2L11 interacts with TNXB (IntAct) [PMID 17446270]; TOMM20 (IntAct) [PMID 18420585]; TOP3B (BioGRID) [PMID 35748872]; TP53 (BIND) [PMID 15780936, 16009130]; TRAF1 (IntAct) [PMID 17446270]; TRIM2 (BioGRID) [PMID 21478148]; UBQLN2 (IntAct/BioGRID) [PMID 21378313, 21924351, 32296183]; USHBP1 (IntAct/BioGRID) [PMID 32296183]; USP27X (BioGRID) [PMID 27013495, 35044632]; VDAC1 (BioGRID/HPRD) [PMID 12118373]; VHL (BioGRID) [PMID 19305426]; VWF (IntAct) [PMID 17446270]; YWHAB (IntAct/BioGRID/HPRD) [PMID 16282323]; ZAR1L (BioGRID) [PMID 33961781].
BCL2L11 is in a complex with BCL2 (IntAct) [PMID 14634621, 14681455, 25618543]; BCL2L1 (IntAct) [PMID 14634621, 14681455, 25618543]; MCL1 (IntAct) [PMID 14681455, 18209102, 20066663].